Gene set: PMC6629629 F3
Species: Homo sapiens
Database: Enrichr library PFOCR Pathways 2023
Study: PMC6629629
Set type: genes read from a pathway figure of a published paper
Resource: https://pfocr.wikipathways.org/

Genes (9):
CDK2 EGFR MDM2 CDK6 MTOR CDK4 CDKN2A EGF TGFA
